# MBD4 (part 1 of 3)

Organism: Homo sapiens
Source: Harmonizome dataset ENCODE Transcription Factor Targets
Set type: transcription factor
Association: target gene-transcription factor associations by binding of transcription factor near transcription start site of gene
Measurement: transcription factor DNA-binding by ChIP-seq

methyl-CpG binding domain protein 4. The protein encoded by this gene is a member of a family of nuclear proteins related by the presence of a methyl-CpG binding domain (MBD). These proteins are capable of binding specifically to methylated DNA, and some members can also repress transcription from methylated gene promoters. This protein contains an MBD domain at the N-terminus that functions both in binding to methylated DNA and in protein interactions and a C-terminal mismatch-specific glycosylase domain that is involved in DNA repair. Alternatively spliced transcript variants encoding multiple isoforms have been observed for this gene. [provided by RefSeq, Jan 2013] (NCBI Entrez Gene Database, 8930)

Genes (6344):
A2M, AAA1, AAAS, AADAT, AAK1, AAMDC, AAMP, AAR2, AARS1, AARS2, AARSD1, AASDH, AASDHPPT, AATF, ABCA1, ABCA11P, ABCA15P, ABCA17P, ABCA2, ABCA3, ABCA5, ABCA7, ABCB6, ABCC10, ABCC2,
ABCC5, ABCD3, ABCD4, ABCE1, ABCF3, ABCG5, ABCG8, ABHD1, ABHD12, ABHD13, ABHD14A, ABHD14A-ACY1, ABHD14B, ABHD17B, ABHD18, ABHD4, ABHD5, ABI2, ABRAXAS1, ABRAXAS2, ABT1, ACAA1, ACAA2, ACACA, ACAD10,
ACAD11, ACADM, ACADVL, ACAP3, ACAT1, ACAT2, ACBD5, ACBD6, ACD, ACIN1, ACLY, ACO2, ACOT13, ACOT2, ACOT8, ACOX1, ACOX2, ACOX3, ACP2, ACSL3, ACSL4, ACSL5, ACSS2, ACSS3, ACTB,
ACTG1, ACTL6A, ACTMAP, ACTN4, ACTR1A, ACTR2, ACTR3, ACTR3C, ACTR6, ACTR8, ACVR2A, ACY1, ACYP2, ADAM10, ADAM15, ADAM17, ADAM28, ADAM8, ADAR, ADAT1, ADAT2, ADAT3, ADCK5, ADCY4, ADGRF3,
ADGRG3, ADGRG6, ADH4, ADH5, ADH6, ADHFE1, ADI1, ADIPOR1, ADIPOR2, ADISSP, ADK, ADM, ADNP, ADPRS, ADRA1D, ADRM1, ADSL, ADSS2, AEBP2, AFDN, AFDN-DT, AFF1, AFF4, AFG2A, AFG2B,
AFG3L1P, AFG3L2, AFMID, AFP, AFTPH, AGA, AGBL3, AGBL5, AGFG1, AGFG2, AGGF1, AGK, AGMAT, AGPAT1, AGPAT5, AGPS, AGT, AGTPBP1, AGXT, AHCTF1, AHCY, AHCYL2, AHI1, AHI1-DT, AHSA1,
AHSA2P, AHSG, AIDA, AIG1, AIMP1, AIMP2, AIP, AIRIM, AJM1, AJUBA, AK2, AK3, AKAP1, AKAP7, AKAP8, AKAP8L, AKIRIN1, AKIRIN2, AKR1A1, AKR1C1, AKT1, AKT1S1, AKTIP, ALB, ALCAM,
ALDH16A1, ALDH1L1, ALDH3A2, ALDH3B1, ALDH4A1, ALDH7A1, ALDOA, ALDOC, ALG1, ALG10, ALG10B, ALG11, ALG14, ALG2, ALG3, ALG5, ALG9, ALKBH2, ALKBH3, ALKBH5, ALKBH7, ALOXE3, ALS2, ALYREF, AMACR,
AMBP, AMD1, AMDHD1, AMN1, AMPD2, AMT, AMZ2, AMZ2P1, ANAPC1, ANAPC10, ANAPC11, ANAPC15, ANAPC16, ANAPC2, ANAPC5, ANG, ANGEL2, ANGPTL8, ANKAR, ANKHD1, ANKHD1-EIF4EBP3, ANKLE2, ANKMY2, ANKRA2, ANKRD1,
ANKRD11, ANKRD12, ANKRD13A, ANKRD13B, ANKRD13C, ANKRD13C-DT, ANKRD13D, ANKRD17, ANKRD24, ANKRD28, ANKRD37, ANKRD39, ANKRD40, ANKRD42, ANKRD46, ANKRD49, ANKRD50, ANKS1A, ANKS4B, ANKZF1, ANLN, ANO6, ANO8, ANP32E, ANXA11,
ANXA4, ANXA7, ANXA9, AOC4P, AOPEP, AOX1, AP1AR, AP1B1, AP1G1, AP1G2, AP1M1, AP2B1, AP2S1, AP3B1, AP3M1, AP3S1, AP3S2, AP4B1, AP4M1, AP4S1, AP5M1, AP5S1, AP5Z1, APBA3, APEH,
APEX1, API5, APLF, APMAP, APOA1, APOA2, APOA5, APOB, APOC1, APOC1P1, APOC2, APOC3, APOE, APOF, APOH, APOL1, APOLD1, APOM, APPBP2, APPL1, APRT, APTX, AQP11, AQR, ARB2A,
AREL1, ARF1, ARF4, ARFGAP1, ARFGAP2, ARFGAP3, ARFGEF2, ARFIP1, ARFRP1, ARG1, ARHGAP1, ARHGAP18, ARHGAP19, ARHGAP19-SLIT1, ARHGAP24, ARHGAP42, ARHGAP45, ARHGAP5, ARHGAP5-AS1, ARHGDIA, ARHGEF1, ARHGEF12, ARHGEF16, ARHGEF17, ARHGEF40,
ARID1A, ARID1B, ARID2, ARID3B, ARID4A, ARID4B, ARK2N, ARL1, ARL2, ARL2-SNX15, ARL2BP, ARL4A, ARL4D, ARL5A, ARL5B, ARL6, ARL6IP1, ARL6IP4, ARL6IP6, ARL8A, ARL8B, ARMC1, ARMC2, ARMC5, ARMC6,
ARMC7, ARMC8, ARMC9, ARMH3, ARPP19, ARRB1, ARRDC1-AS1, ARRDC3, ARSB, ARSF, ARSK, ARV1, AS3MT, ASAH1, ASB1, ASB16, ASB16-AS1, ASB3, ASCC1, ASCC2, ASF1A, ASF1B, ASGR1, ASGR2, ASH1L,
ASH2L, ASNS, ASNSD1, ASPH, ASPSCR1, ASTE1, ASXL1, ASXL2, ATAD1, ATAD2, ATAD2B, ATF1, ATF2, ATF4, ATF5, ATF6, ATF6B, ATF7IP2, ATG12, ATG13, ATG16L1, ATG16L2, ATG2A, ATG3, ATG4B,
ATG4C, ATG5, ATG9A, ATIC, ATL2, ATM, ATN1, ATOSB, ATOX1, ATP1A1-AS1, ATP1B1, ATP23, ATP5F1B, ATP5F1E, ATP5IF1, ATP5MC1, ATP5MC2, ATP5MC3, ATP5MF, ATP5MF-PTCD1, ATP5MG, ATP5MJ, ATP5MK, ATP5PD, ATP6V0A1,
ATP6V0D1, ATP6V0E1, ATP6V1A, ATP6V1C1, ATP6V1G1, ATP6V1G2, ATP7B, ATP8B3, ATP9A, ATPSCKMT, ATR, ATRAID, ATRN, ATXN1, ATXN2, ATXN2L, ATXN7L3B, AURKA, AURKAIP1, AVEN, AVIL, AVL9, AVPI1, AXDND1, AXIN2,
AZI2, AZIN1, B3GALNT2, B3GALT1, B3GALT4, B3GALT6, B3GAT3, B3GNT1, B3GNT2, B3GNT9, B4GALT1, B4GALT3, B4GALT4, B4GALT5, B9D1, BABAM2, BACE1, BAG1, BAG2, BAG3, BAG4, BAIAP2, BAK1, BANF1, BANP,
BARD1, BARHL1, BATF2, BAX, BAZ1A, BAZ2A, BAZ2B, BBC3, BBIP1, BBS1, BBS10, BBS5, BCAM, BCAP29, BCAS3, BCDIN3D, BCKDHA, BCL10, BCL2L1, BCL2L11, BCL2L13, BCL2L2, BCL2L2-PABPN1, BCL6, BCL7A,
BCL7B, BCLAF1, BCOR, BCS1L, BDH1, BDNF-AS, BECN1, BET1, BET1L, BFAR, BHLHA15, BHLHE40, BIRC2, BIRC6, BIVM, BKGD, BLCAP, BLOC1S1, BLOC1S1-RDH5, BLOC1S2, BLOC1S5, BLOC1S5-TXNDC5, BLOC1S6, BLTP3A, BMP4,
BMPR1A, BMPR2, BMS1, BMS1P4, BNIP1, BOD1L1, BOK, BOK-AS1, BOLA3, BOLA3-DT, BORCS7, BORCS7-ASMT, BORCS8, BORCS8-MEF2B, BPHL, BPIFB2, BPNT1, BPTF, BRAP, BRAT1, BRCA1, BRD3, BRD8, BRF2, BRICD5,
BRIP1, BRIX1, BRK1, BRME1, BRMS1L, BROX, BRPF3, BRWD1, BRWD1-AS1, BSDC1, BSG, BTAF1, BTBD10, BTBD18, BTBD19, BTD, BTF3L4, BTG1, BUB1, BUB1B, BUD13, BUD23, BUD31, BYSL, BZW1,
BZW2, C10orf88, C11ORF48, C11orf58, C11orf65, C11orf68, C11orf71, C12orf57, C12orf60, C14orf119, C14orf93, C15orf40, C16orf46, C16orf86, C16orf95, C17orf100, C17orf58, C17orf75, C18ORF21, C18orf32, C19orf25, C19orf48P, C19orf53, C1D, C1GALT1,
C1orf115, C1orf174, C1orf220, C1orf53, C1orf56, C1QBP, C1RL, C1RL-AS1, C20orf144, C20orf204, C20orf96, C21orf91, C22orf46P, C2CD2L, C2CD3, C2CD5, C2orf15, C2orf42, C2orf68, C2orf69, C2orf76, C3, C3orf18, C3orf38, C4BPB,
C4orf46, C5, C5orf15, C5orf22, C5orf24, C5orf34, C6orf120, C6orf52, C6orf62, C6orf89, C8A, C8orf44, C8orf44-SGK3, C8orf76, C8orf82, C9orf163, C9orf40, C9orf43, C9orf85, CA5A, CAAP1, CAB39, CAB39L, CABLES2, CACYBP,
CADM1, CADPS2, CAGE1, CAHM, CALM1, CALM2, CALM3, CALU, CAMK1, CAMK2D, CAMKK2, CAMKMT, CAMLG, CANT1, CANX, CAP1, CAPG, CAPN10, CAPN11, CAPN15, CAPRIN1, CAPS2, CAPZA1, CARD8, CARD8-AS1,
CARF, CARHSP1, CARMIL2, CASC3, CASKIN2, CASP10, CASP7, CASP8, CASP8AP2, CASP9, CAST, CATIP, CATSPERD, CAVIN1, CAVIN2, CBFA2T2, CBFB, CBLL1, CBLN3, CBX1, CBX2, CBX3, CBX5, CBX8, CBY3,
CC2D1A, CCAR2, CCDC102B, CCDC107, CCDC117, CCDC12, CCDC121, CCDC124, CCDC126, CCDC134, CCDC137, CCDC138, CCDC142, CCDC148, CCDC15, CCDC150, CCDC163, CCDC167, CCDC170, CCDC174, CCDC18, CCDC180, CCDC183, CCDC191, CCDC24,
CCDC25, CCDC34, CCDC38, CCDC43, CCDC47, CCDC51, CCDC57, CCDC59, CCDC6, CCDC66, CCDC77, CCDC83, CCDC85B, CCDC85C, CCDC86, CCDC87, CCDC88A, CCDC9, CCDC90B, CCDC97, CCL16, CCL20, CCM2, CCN2, CCNA2,
CCNB1, CCNB1IP1, CCNC, CCND1, CCND3, CCNDBP1, CCNE2, CCNF, CCNG1, CCNG2, CCNH, CCNI, CCNJ, CCNK, CCNL1, CCNL2, CCNT1, CCNT2, CCNYL1, CCS, CCT2, CCT3, CCT4, CCT5, CCT6A,
CCT7, CD164, CD2AP, CD2BP2, CD300LG, CD320, CD46, CD55, CD68, CD7, CD74, CDC123, CDC16, CDC26, CDC27, CDC34, CDC37L1, CDC42EP1, CDC42EP2, CDC42EP4, CDC50A, CDC5L, CDC6, CDC73, CDCA2,
CDCA3, CDCA4, CDCA7, CDCA8, CDH24, CDIP1, CDIPT, CDK1, CDK10, CDK12, CDK13, CDK19, CDK2AP1, CDK4, CDK5, CDK5RAP1, CDK5RAP2, CDK5RAP3, CDK6, CDK7, CDKAL1, CDKL3, CDKL4, CDKN1A, CDKN2AIP,
CDKN2C, CDPF1, CDR2, CDR2L, CDS2, CDV3, CEACAM1, CEBPB, CEBPE, CEBPZ, CELF1, CELSR3, CEMP1, CENPA, CENPBD1P, CENPL, CENPM, CENPN, CENPO, CENPP, CENPQ, CENPS, CENPS-CORT, CENPT, CENPU,
CENPV, CENPW, CEP120, CEP162, CEP170, CEP170B, CEP20, CEP250, CEP43, CEP44, CEP57, CEP57L1, CEP68, CEP70, CEP78, CEP85, CEP95, CEPT1, CERK, CERS6, CES1, CES2, CETN3, CFAP20, CFAP210,
CFAP36, CFAP418, CFAP53, CFAP57, CFAP61, CFAP68, CFAP97, CFAP97D1, CFDP1, CFL1, CFL1P1, CFL2, CFLAR, CGGBP1, CHAC2, CHAF1A, CHAMP1, CHCHD10, CHCHD2, CHCHD4, CHCHD5, CHCHD7, CHD1L, CHD2, CHD8,
CHD9, CHDH, CHEK1, CHEK2, CHERP, CHGB, CHID1, CHKA, CHKB, CHKB-CPT1B, CHMP1A, CHMP3, CHMP4A, CHMP4B, CHMP5, CHORDC1, CHP1, CHPF, CHRAC1, CHRD, CHST12, CHST13, CHST15, CHTF8, CHTOP,
CHUK, CHURC1, CHURC1-FNTB, CIAO1, CIAO2A, CIAO2B, CIAPIN1, CIB1, CIDECP1, CILK1, CIMAP1B, CIMIP5, CIMIP6, CIP2A, CIRBP, CIRBP-AS1, CIRSR, CISD1, CISD2, CISD3, CITED2, CKAP2L, CKLF, CKLF-CMTM1, CKS1B,
CKS2, CLASP1, CLCN2, CLCN3, CLDN1, CLDN12, CLDN7, CLDND1, CLDND2, CLEC16A, CLGN, CLHC1, CLK1, CLN3, CLNS1A, CLOCK, CLP1, CLPB, CLPTM1, CLPX, CLRN2, CLSTN3, CLTC, CLU, CLUH,
CLUHP3, CLUL1, CLYBL, CMBL, CMC1, CMC2, CMPK1, CMSS1, CMTM3, CMTM8, CMTR1, CMTR2, CNBP, CNKSR3, CNNM2, CNNM3, CNNM4, CNOT1, CNOT11, CNOT6L, CNOT8, CNOT9, CNP, CNPPD1, CNPY2,
CNPY3, CNST, CNTD1, COA1, COA3, COA4, COA5, COA6, COA7, COASY, COBL, COBLL1, COCH, COG1, COG2, COG3, COG4, COG7, COG8, COIL, COL20A1, COL27A1, COL9A2, COL9A3, COMMD1,
COMMD10, COMMD2, COMMD3, COMMD3-BMI1, COMMD4, COMMD7, COMMD9, COMTD1, COPA, COPB1, COPB2, COPG1, COPS2, COPS4, COPS5, COPS7A, COPS7B, COPS8, COPZ1, COQ10A, COQ10B, COQ3, COQ4, COQ5, COQ6,
COQ7, COQ8A, COQ9, COX10, COX11, COX14, COX15, COX16, COX18, COX19, COX20, COX4I1, COX5B, COX6C, COX7A2, COX7A2L, COX7B, COX7C, COXFA4, COXFA4L2, CP, CPB2, CPD, CPNE1, CPOX,
CPPED1, CPQ, CPS1, CPSF1, CPSF3, CPSF4, CPSF4L, CPT2, CPVL, CRADD, CRAT, CRCP, CREB1, CREB3L4, CREBL2, CRELD1, CRIM1, CRIP3, CRIPT, CRK, CRKL, CRLF3, CRLS1, CROT, CRPPA,
CRTC1, CRTC2, CRYBB2P1, CRYGC, CRYM, CRYZ, CS, CSAD, CSDE1, CSE1L, CSF3, CSKMT, CSNK1A1, CSNK1D, CSNK1G1, CSNK1G2, CSNK1G3, CSNK2A1, CSPP1, CST3, CSTF1, CSTF3, CTC1, CTCF, CTDNEP1,
CTDSP1, CTDSPL, CTDSPL2, CTH, CTNNB1, CTNNBIP1, CTNNBL1, CTNND1, CTR9, CTSA, CTU1, CTXN1, CUEDC1, CUEDC2, CUL2, CUL3, CUL4A, CUL5, CUL7, CUL9, CUTA, CUTC, CWC15, CWC22, CWC25,
CWC27, CWF19L1, CWF19L2, CX3CL1, CXCL17, CXXC1, CYB561A3, CYB561D2, CYB5A, CYB5B, CYB5D1, CYB5D2, CYB5R3, CYBA, CYBC1, CYC1, CYCS, CYP20A1, CYP26A1, CYP27A1, CYP3A43, CYP4F11, CYP4F12, CYP4F3, CYP4V2,
CYP51A1, CYP7A1, CYP8B1, CYREN, CYRIB, CYSRT1, CYTH1, CZIB, D2HGDH, DAB2, DAD1, DAGLA, DAGLB, DALRD3, DANCR, DAP3, DARS1, DARS2, DBF4, DBF4B, DBI, DBNDD1, DBNL, DBP, DBT,
DCAF10, DCAF11, DCAF12, DCAF13, DCAF16, DCAF17, DCAF6, DCAF7, DCAF8, DCAKD, DCBLD1, DCDC1, DCK, DCLRE1A, DCLRE1B, DCLRE1C, DCP1A, DCP1B, DCP2, DCPH1, DCPS, DCTD, DCTN1, DCTN4, DCTN5,
DCTPP1, DCUN1D3, DCUN1D4, DCUN1D5, DCXR, DDAH2, DDB2, DDC, DDI2, DDIAS, DDIT3, DDIT4, DDN, DDOST, DDRGK1, DDX1, DDX11, DDX11L2, DDX17, DDX18, DDX19A, DDX19B, DDX20, DDX21, DDX27,
DDX28, DDX31, DDX39A, DDX39B, DDX3X, DDX41, DDX42, DDX46, DDX47, DDX5, DDX50, DDX55, DDX56, DDX6, DDX60L, DECR1, DECR2, DEDD, DEF6, DEGS1, DEK, DEMA1, DENND4A, DENND6A, DENR,
DEPDC5, DEPP1, DEPTOR, DERL2, DESI1, DEXI, DFFA, DGAT1, DGAT2, DGCR8, DGKD, DGKE, DGKI, DGUOK, DHCR24, DHCR7, DHDDS, DHFR, DHFR2, DHODH, DHPS, DHRS1, DHRS11, DHRS3, DHRS4,
DHRS4-AS1, DHRS4L1, DHRS4L2, DHX29, DHX33, DHX35, DHX38, DHX40, DHX8, DHX9, DIABLO, DIAPH1, DIDO1, DIMT1, DIP2A, DIPK2A, DIS3L2, DISC1, DKK1, DLAT, DLD, DLEU1, DLEU2, DLG4, DLK1,
DLK2, DLST, DLX2, DMAC2, DMAC2L, DMAP1, DMTF1, DMXL1, DNA2, DNAAF10, DNAAF11, DNAAF19, DNAAF2, DNAH10, DNAH7, DNAI4, DNAJA1, DNAJA2, DNAJA3, DNAJB1, DNAJB12, DNAJB14, DNAJB2, DNAJB3P, DNAJB4,
DNAJB9, DNAJC10, DNAJC11, DNAJC14, DNAJC16, DNAJC17, DNAJC19, DNAJC2, DNAJC22, DNAJC24, DNAJC25, DNAJC25-GNG10, DNAJC27, DNAJC27-AS1, DNAJC30, DNAJC4, DNAJC5, DNAJC7, DNAJC8, DNAJC9, DNAJC9-AS1, DNLZ, DNM2, DNMT3A, DNPEP,
DNPH1, DNTTIP2, DOCK7, DOK1, DOK6, DONSON, DOP1A, DOT1L, DPAGT1, DPH5, DPH7, DPM1, DPM2, DPP3, DPP4, DPP8, DPP9, DPY19L4, DPY30, DQX1, DR1, DRAM2, DRAP1, DRC4, DRC7,
DRC8, DRG1, DRG2, DROSHA, DSN1, DSP, DSTN, DSTYK, DTD2, DTL, DTWD1, DTX3L, DTX4, DTYMK, DUS1L, DUS2, DUS3L, DUSP1, DUSP10, DUSP11, DUSP14, DUSP16, DUSP19, DUSP22, DUSP28,
DUSP3, DUSP6, DUSP7, DVL2, DXO, DYM, DYNC1I2, DYNC2I1, DYNC2I2, DYNC2LI1, DYNLL1, DYNLL2, DYNLRB1, DYNLRB2, DYNLT1, DYNLT2, DYNLT2B, DYNLT4, DZANK1, DZIP3, E2F1, E2F3, E2F6, E4F1, EAF1,
EAPP, EARS2, EBAG9, EBF4, EBNA1BP2, EBPL, ECD, ECE2, ECH1, ECHDC1, ECHDC2, ECI1, ECI2, EDC4, EDEM1, EDEM2, EDRF1, EEA1, EED, EEF1A1, EEF1AKMT3, EEF1B2, EEF1E1, EEF1E1-BLOC1S5, EEF1G,
EEF2, EEF2K, EEFSEC, EFCAB13, EFCAB7, EFHC1, EFHD1, EFL1, EFNA1, EFTUD2, EGLN1, EGLN2, EGLN3, EGOT, EHBP1L1, EHHADH, EHMT1, EIF1, EIF1AD, EIF1B, EIF2A, EIF2AK1, EIF2AK2, EIF2AK3, EIF2B1,
EIF2B3, EIF2B4, EIF2B5, EIF2D, EIF2S2, EIF2S3, EIF3A, EIF3B, EIF3D, EIF3E, EIF3F, EIF3I, EIF3J, EIF3M, EIF4A1, EIF4A2, EIF4A3, EIF4B, EIF4E, EIF4E2, EIF4EBP1, EIF4EBP3, EIF4G1, EIF4G2, EIF5A,
EIF5B, EIF6, EIPR1, ELAVL3, ELF1, ELF3, ELK4, ELL, ELL2, ELMOD2, ELMOD3, ELOC, ELOF1, ELOVL3, ELOVL5, ELOVL6, ELP2, ELP3, ELP5, EMC1, EMC2, EMC3, EMC4, EMC6, EMC8,
EMC9, EME1, EME2, EMG1, EML4, EML6, EMP2, ENC1, ENDOG, ENDOV, ENKD1, ENKUR, ENO1, ENO1-AS1, ENOPH1, ENPP3, ENTPD2, ENTPD4, ENTPD6, ENTR1, ENY2, EOGT, EP300, EP400P1, EPAS1,
EPB41L2, EPB41L4A-AS1, EPB41L4B, EPB41L5, EPC1, EPC2, EPCIP-AS1, EPDR1, EPHB4, EPHX2, EPM2A, EPM2AIP1, EPOP, EPRS1, EPS8, EPS8L2, EPS8L3, ERAL1, ERBB2, ERBB3, ERC1, ERCC1, ERCC2, ERCC3, ERCC4,
ERCC5, ERCC6L2, ERCC6L2-AS1, ERGIC1, ERGIC3, ERH, ERI1, ERI2, ERLEC1, ERLIN1, ERMARD, ERMP1, ERN1, ERP29, ERRFI1, ERV3-1, ESCO1, ESCO2, ESD, ESF1, ESR2, ESRP2, ESRRA, ESS2, ESYT1,
ESYT3, ETAA1, ETFB, ETFDH, ETNK1, ETV4, ETV6, EVA1A, EVA1B, EVPL, EXD1, EXD2, EXO1, EXOC2, EXOC3L4, EXOC5, EXOC6B, EXOC7, EXOC8, EXOSC1, EXOSC2, EXOSC3, EXOSC4, EXOSC5, EXOSC6,
EXOSC8, EXOSC9, EXTL2, EZH1, F10, F11, F2, F5, F7, FAABTP, FAAP20, FABP1, FADS1, FAF1, FAHD1, FAHD2A, FAM111A, FAM114A2, FAM117B, FAM131A, FAM133B, FAM135A, FAM149B1, FAM151B, FAM161A,
FAM161B, FAM162A, FAM168A, FAM168B, FAM169A, FAM174A, FAM174C, FAM177A1, FAM186A, FAM216A, FAM220A, FAM227B, FAM43B, FAM53C, FAM76A, FAM76B, FAM89B, FAM8A1, FAN1, FANCA, FANCC, FANCD2, FANCF, FANCG, FANCL,
FANCM, FARP1, FARP2, FARS2, FARSA, FARSB, FASN, FASTK, FASTKD1, FASTKD2, FASTKD4, FASTKD5, FAU, FAXDC2, FBF1, FBL, FBXL12, FBXL15, FBXL17, FBXL18, FBXL19-AS1, FBXL20, FBXL8, FBXL9P, FBXO11,
FBXO17, FBXO22, FBXO30, FBXO31, FBXO33, FBXO36, FBXO38, FBXO4, FBXO42, FBXO45, FBXO48, FBXO5, FBXO8, FBXO9, FBXW2, FBXW4, FBXW7, FBXW8, FBXW9, FCF1, FCGRT, FCHO2, FCHSD2, FCSK, FDFT1,
FDPS, FDX2, FDXACB1, FDXR, FEM1A, FEM1B, FEN1, FERMT1, FEZ2, FGA, FGD6, FGFBP3, FGFR4, FGG, FGGY, FGL1, FHOD1, FIGLA, FIGN, FIRRM, FIS1, FITM2, FIZ1, FKBP10, FKBP14,
FKBP15, FKBP1A, FKBP1A-SDCBP2, FKBP2, FKBP3, FKBP7, FKBP9, FKBPL, FLJ13224, FLJ21408, FLJ33534, FLJ36777, FLJ37035, FLJ37201, FLJ42351, FLNB, FLOT2, FLVCR2, FMC1, FMNL2, FMO5, FN1, FN3KRP, FNBP4, FNDC3B,
FNDC4, FNDC8, FNIP1, FNTA, FNTB, FOS, FOSB, FOSL1, FOSL2, FOXA1, FOXA2, FOXA3, FOXJ3, FOXK2, FOXN2, FOXP4, FOXQ1, FOXRED2, FRA10AC1, FRAS1, FRG1, FRG1BP, FRK, FRS3, FST,
FSTL3, FTCD, FTCDNL1, FTL, FTO, FTSJ3, FUBP1, FUCA2, FUS, FUT2BP, FUT5, FXN, FXYD1, FYB2, FYCO1, FYRD1, FZD4, FZD5, G2E3, G3BP1, G3BP2, G6PC1, G6PC3, GAB2, GABARAP,
GABPB1, GABPB1-IT1, GADD45A, GADD45B, GAL3ST2, GALE, GALK1, GALK2, GALM, GALNT4, GALT, GAMT, GANAB, GANC, GAPDH, GAR1, GAREM1, GARS1, GAS2, GAS5, GASK1B, GATA4, GATAD2B, GATB, GATC,
GATD3, GBE1, GCA, GCAT, GCC2, GCFC2, GCH1, GCHFR, GCKR, GCLC, GCN1, GCNT2, GCSH, GDF15, GDF7, GDF9, GDI2, GDPD1, GDPD3, GDPGP1, GEMIN5, GEMIN6, GEMIN7, GEN1, GFER,
GFM1, GFOD1, GFOD2, GFPT1, GGA1, GGA2, GGA3, GGCX, GGNBP2, GGPS1, GGT7, GHDC, GID8, GIGYF2, GIN1, GINM1, GINS1, GINS3, GJC2, GJD3, GK, GLB1L, GLE1, GLG1, GLI1,
GLO1, GLOD4, GLRX, GLS, GLT8D1, GLTPD2, GLUD1, GLUL, GM2A, GMCL1, GMDS, GMEB2, GMFB, GMNN, GMPPA, GMPPB, GMPR2, GNA13, GNAI3, GNAL, GNB1L, GNB2, GNG4, GNG5, GNL3,
GNPDA2, GNPTG, GOLGA1, GOLGA2, GOLGA3, GOLGA4, GOLGA5, GOLIM4, GOLPH3, GOLPH3L, GOLT1A, GOLT1B, GON4L, GOPC, GORASP2, GOSR1, GOSR2, GOT1, GOT2, GPALPP1, GPATCH11, GPATCH2, GPATCH3, GPATCH4, GPATCH8,
GPBP1, GPBP1L1, GPC6, GPD1, GPER1, GPHN, GPN1, GPN3, GPR108, GPR137C, GPR155, GPR156, GPR160, GPR35, GPRC5C, GPT, GPT2, GPX1, GPX2, GPX4, GRAMD2A, GRB2, GRB7, GREB1, GRK4,
GRK5, GRN, GRPEL2, GSDMB, GSDMD, GSE1, GSK3A, GSK3B, GSPT1, GSR, GSS, GSTA4, GSTCD, GSTM3, GSTO1, GTF2A1, GTF2B, GTF2E1, GTF2F2, GTF2H1, GTF2H3, GTF2H5, GTF2IRD1, GTF3C2, GTF3C3,
GTF3C4, GTF3C5, GTF3C6, GTPBP1, GTPBP10, GTPBP2, GTPBP3, GTPBP8, GTSE1, GTSE1-DT, GUCD1, GUSB, GUSBP4, GUSBP5, GXYLT1, H1-0, H1-10, H1-10-AS1, H1-2, H1-4, H2AC13, H2AC14, H2AC15, H2AC17, H2AC20,
H2AC21, H2AC4, H2AC6, H2AC7, H2AC8, H2AX, H2AZ1, H2AZ2, H2BC10, H2BC13, H2BC14, H2BC15, H2BC17, H2BC21, H2BC3, H2BC4, H2BC5, H2BC7, H2BC8, H2BC9, H3-3B, H3C1, H3C10, H3C2, H3C3,
H3C4, H3C6, H3C7, H3C8, H4C1, H4C11, H4C12, H4C16, H4C2, H4C3, H4C4, H4C5, H4C8, H6PD, HAAO, HACD1, HACD2, HACD3, HACL1, HADHA, HADHB, HAGH, HAL, HAPSTR1, HARBI1,
HAT1, HAUS2, HAUS4, HAUS6, HAUS8, HAVCR1, HAX1, HBP1, HBQ1, HBS1L, HCFC1R1, HCG11, HCG18, HCG25, HCRT, HDAC1, HDAC2, HDAC4, HDAC5, HDDC2, HDDC3, HDHD2, HDIP1, HDLBP, HEATR1,
HEATR3, HEATR5A, HEATR5B, HEBP2, HECTD1, HECTD3, HECTD4, HELQ, HELZ, HELZ2, HEMK1, HEMK2, HEPACAM, HERC5, HERPUD1, HERPUD2, HES1, HES4, HES6, HES7, HEXA, HEXA-AS1, HEXIM1, HEXIM2, HFE,
HGD, HGFAC, HHEX, HIBADH, HIBCH, HIF1AN, HIGD1A, HIGD2A, HILPDA, HINFP, HINT1, HINT2, HINT3, HIPK1, HIRA, HIRIP3, HIVEP1, HIVEP2, HJURP, HK2, HLCS, HLF, HLTF, HM13, HMBOX1

Link: http://www.ncbi.nlm.nih.gov/gene/8930
